Organism: Homo sapiens
Source: ChEA3 tissue library, innate immunity
Content: genes co-expressed with the factor in samples of this tissue

Co-expressed genes (300):
GJA5, ALPK3, NMRK2, AFAP1L1, TMEM151A, ITGA3, KANK4, GAL, PCARE, AC090498.1, CHIT1, RAPGEF3, KCNA10, OTUB2, EPB41L1, RHOBTB2, COL8A2, SLC6A7, SHANK3, ADCY3, CDH23, SDC1, KLK13, KEL, TMEM114,
FCMR, DUSP13B, KLK4, OSBP2, VWA5A, DOCK3, ME3, RP11-96C23.11, GPAT2, GALNS, IRX6, SH3RF3, KCNJ1, NCAPH, OR8B10P, SPOCD1, SLC38A12, KCP, RHBDF1, GM2A, CYGB, MEP1A, RP11-807H22.6, RP1-85D24.2, OXER1,
TRPV6, RSPO4, TEX2, ST14, WFIKKN2, ADRA2B, RTN4R, SLC48A1, AC005077.7, RP11-740D6.3, PEBP4, RP11-309L24.4, PSG2, MFSD12, RP11-15E1.4, GPC4, CIRSR, SLC9A2, PHKA1, ACTN1, GUSB, TGM2, CFAP251, AQP8, SMIM12P1,
TM4SF19, CDK18, G6PD, MYL9, DEXI, HMGB3P7, USP2, BMS1P3, IQGAP3, GRXCR2, GDF15, ASPHD1, VWF, SLC16A8, GOLGA7B, SULT1C2, SMPD1, AC073464.4, AC023283.1, SLC29A3, SLC26A11, ANKRD63, RGS20, PTCHD3P3, AC073055.2,
TM4SF19-DYNLT2B, CYSTM1, APOC1, ACOT2, DOP1B, TDRD9, TRPV2, SLC15A3, KRT79, RP11-294L11.1, TIMP3, SHB, TIE1, THRA, ITPK1, ITGB1BP1, RP11-762B21.5, DNASE2B, ITPR1, SOFU1, CLMP, RASL11B, KCNJ5-AS1, GPD1, LSP1,
CYP4X1, HTT, CD52, HSD3B7, LRRC8A, RP11-261B23.1, CSTB, OXT, TMEM63A, PRSS22, TMEM91, CLPTM1, FLNA, ITPKB, WWOX, CFAP61, MINDY1, HIC2, ZBTB47, IGF2R, BEND3P2, NCLN, IQSEC1, AC098828.3, EMILIN1,
ERGIC1, SPON2, UGT3A1, GIPC3, TEKTIP1, HMG20B, OR6W1P, OR2M3, VAT1, FBXO38, XXBAC-BPG111L9.8, PRSS30P, LIMK1, RP11-376N17.4, RP11-578F21.2, MGLL, APLN, SLAMF9, TEAD3, ZNF385A, SALL4, PPDPF, MTND4P6, PI4KA, KLF15,
EPAS1, CIAO1, RASGRF1, AC009238.6, RP11-475C16.1, ITGAX, BCAR1, FAM187B, NBEAL2, TMEM266, ACAA2, AP3D1, DHRS11, TOMM40, CXCR1, RP11-524L6.3, CHI3L1, HES2, RSPH3, KCNAB2, TBC1D2, ST6GALNAC6, ISM1, MAP7, TRIM54,
KRT4, LONP1, PRDX6, PHLDA3, TSPAN17, CTD-2550O8.5, CD276, CCDC162P, RPL23AP87, PEX14, CRHR2, WFS1, ACAT2, ANO5, POMGNT2, KIAA0930, SCN10A, AC090094.1, OR2AT2P, FGR, LDLRAP1, TOM1L2, CHCHD10, CLUHP1, PIP5K1C,
ZNF219, RP11-169D4.4, C19orf38, OVOL1, SLC1A7, MTMR1, ATP6V0D2, ST6GALNAC4, SLC49A3, GDF7, ARHGEF5, RRBP1, LPAR4, HHAT, LSR, VPS53, GALNT6, SCARB1, SYNGR1, LOC102723475, LASP1, PIEZO1, DGKZ, CLIP4, CACYBPP3,
EIF4G1, IARS1, SLC37A2, ANXA11, PDLIM4, CTC-435M10.3, PC, MAST2, SDS, MAPK13, AP000438.4, NCEH1, ASIC3, WASF2, TATDN2P2, AC005077.14, TBC1D8, EPS8, OR2A2, NUMB, ITGB1P1, HPCAL1, TMED3, AC255361.1, RP11-47G11.2,
ITGAE, AC010492.2, DDX39BP2, STIP1, FABP4, GUCY2F, TAOK2, RHOD, SLC28A3, MRAS, HDLBP, FKBP15, SLC1A4, NACC1, GGT8P, PSMD4P1, TTYH3, PXN, ART5, NATD1, RP11-565P22.6, USF2, TMEM164, CNIH3, KIF1C

Transcription factor: MYOD1 (myogenic differentiation 1)
